microRNA set: RP11-764K9.1
Species: Homo sapiens
Database: miEAA, NPInter mature

microRNAs (1):
- hsa-miR-106a-3p
